# hydrometra

Organism: Mus musculus
Source: Mouse Genome Informatics, Mammalian Phenotype annotations of single-gene genotypes

an accumulation in the uterine lumen of normal secretions that ordinarily drain from the body but are retained when the cervix or vagina is significantly or completely closed

Genes whose perturbation gives this phenotype (93):
- 2210408I21Rik (RIKEN cDNA 2210408I21 gene): 2210408I21Rik<tm1b(EUCOMM)Wtsi>/2210408I21Rik<tm1b(EUCOMM)Wtsi>
- Ace2 (angiotensin converting enzyme 2): Ace2<em1(IMPC)Ccpcz>/Ace2<em1(IMPC)Ccpcz>
- Aimp1 (aminoacyl tRNA synthetase complex-interacting multifunctional protein 1): Aimp1<em1(IMPC)Tcp>/Aimp1<em1(IMPC)Tcp>
- Angptl3 (angiopoietin-like 3): Angptl3<tm2b(KOMP)Wtsi>/Angptl3<tm2b(KOMP)Wtsi>
- Antkmt (adenine nucleotide translocase lysine methyltransferase): Antkmt<tm1.1(KOMP)Vlcg>/Antkmt<tm1.1(KOMP)Vlcg>
- Apom (apolipoprotein M): Apom<tm1.1(KOMP)Vlcg>/Apom<tm1.1(KOMP)Vlcg>
- B2m (beta-2 microglobulin): B2m<tm1b(EUCOMM)Wtsi>/B2m<+>
- Btbd7 (BTB domain containing 7): Btbd7<em1(IMPC)Ccpcz>/Btbd7<em1(IMPC)Ccpcz>
- Calb1 (calbindin 1): Calb1<em1(IMPC)Ccpcz>/Calb1<em1(IMPC)Ccpcz>
- Camk1d (calcium/calmodulin-dependent protein kinase ID): Camk1d<em1(IMPC)Mbp>/Camk1d<em1(IMPC)Mbp>
- Card11 (caspase recruitment domain family, member 11): Card11<em1(IMPC)Ccpcz>/Card11<em1(IMPC)Ccpcz>
- Ccl28 (C-C motif chemokine ligand 28): Ccl28<em1(IMPC)Ccpcz>/Ccl28<em1(IMPC)Ccpcz>
- Cdkn1c (cyclin dependent kinase inhibitor 1C): Cdkn1c<tm1Kat>/Cdkn1c<tm1Kat> PMID:10731669
- Chmp2b (charged multivesicular body protein 2B): Chmp2b<em1(IMPC)Mbp>/Chmp2b<+>
- Chst2 (carbohydrate sulfotransferase 2): Chst2<em1(IMPC)Mbp>/Chst2<em1(IMPC)Mbp>
- Chuk (conserved helix-loop-helix ubiquitous kinase): Chuk<em1(IMPC)Ccpcz>/Chuk<+>
- Clasp1 (CLIP associating protein 1): Clasp1<em1(IMPC)Mbp>/Clasp1<+>
- Clca1 (chloride channel accessory 1): Clca1<em2(IMPC)Mbp>/Clca1<em2(IMPC)Mbp>
- Clec4a4 (C-type lectin domain family 4, member a4): Clec4a4<tm1(KOMP)Vlcg>/Clec4a4<tm1(KOMP)Vlcg>
- Cnot3 (CCR4-NOT transcription complex, subunit 3): Cnot3<em1(IMPC)Rbrc>/Cnot3<+>
- Col17a1 (collagen, type XVII, alpha 1): Col17a1<em1(IMPC)Mbp>/Col17a1<em1(IMPC)Mbp>
- Cst6 (cystatin E/M): Cst6<em1(IMPC)Ccpcz>/Cst6<+>
- Cxcl12 (C-X-C motif chemokine ligand 12): Cxcl12<tm1.1(KOMP)Vlcg>/Cxcl12<+>
- Dact1 (dishevelled-binding antagonist of beta-catenin 1): Dact1<tm1Yegc>/Dact1<tm1Yegc> PMID:20145239
- Dipk2b (divergent protein kinase domain 2B): Dipk2b<em1(IMPC)Mbp>/Dipk2b<em1(IMPC)Mbp>
- Disp3 (dispatched RND transporter family member 3): Disp3<em1(IMPC)Mbp>/Disp3<em1(IMPC)Mbp>
- Dnah6 (dynein, axonemal, heavy chain 6): Dnah6<em1(IMPC)Mbp>/Dnah6<em1(IMPC)Mbp>
- Dnm2 (dynamin 2): Dnm2<tm1.1(KOMP)Vlcg>/Dnm2<+>
- Drc2 (dynein regulatory complex subunit 2): Ccdc65<em1(IMPC)Mbp>/Ccdc65<+>
- Efna5 (ephrin A5): Efna5<tm1b(EUCOMM)Wtsi>/Efna5<tm1b(EUCOMM)Wtsi>
- Evc2 (EvC ciliary complex subunit 2): Evc2<em1(IMPC)Mbp>/Evc2<em1(IMPC)Mbp>
- Fam185a (family with sequence similarity 185, member A): Fam185a<em1(IMPC)Ccpcz>/Fam185a<em1(IMPC)Ccpcz>
- Fcrla (Fc receptor-like A): Fcrla<tm1b(KOMP)Wtsi>/Fcrla<tm1b(KOMP)Wtsi>
- Flt3 (FMS-like tyrosine kinase 3): Flt3<em1(IMPC)Ccpcz>/Flt3<em1(IMPC)Ccpcz>
- Fsd2 (fibronectin type III and SPRY domain containing 2): Fsd2<em1(IMPC)Mbp>/Fsd2<em1(IMPC)Mbp>
- Garin1a (golgi associated RAB2 interactor 1A): Garin1a<em1(IMPC)Ccpcz>/Garin1a<em1(IMPC)Ccpcz>
- Gjb4 (gap junction protein, beta 4): Gjb4<tm1.1(KOMP)Vlcg>/Gjb4<tm1.1(KOMP)Vlcg>
- Gp1bb (glycoprotein Ib, beta polypeptide): Gp1bb<tm1.1(KOMP)Vlcg>/Gp1bb<tm1.1(KOMP)Vlcg>
- Gpatch3 (G patch domain containing 3): Gpatch3<em1(IMPC)Mbp>/Gpatch3<em1(IMPC)Mbp>
- Gpx4 (glutathione peroxidase 4): Gpx4<tm1.1(KOMP)Vlcg>/Gpx4<+>
- H1f0 (H1.0 linker histone): H1f0<em1(IMPC)Mbp>/H1f0<em1(IMPC)Mbp>
- Il6ra (interleukin 6 receptor, alpha): Il6ra<tm1.1(KOMP)Vlcg>/Il6ra<tm1.1(KOMP)Vlcg>
- Islr (immunoglobulin superfamily containing leucine-rich repeat): Islr<em1(IMPC)Hmgu>/Islr<em1(IMPC)Hmgu>
- Kbtbd11 (kelch repeat and BTB (POZ) domain containing 11): Kbtbd11<em1(IMPC)Wtsi>/Kbtbd11<em1(IMPC)Wtsi>
- Kcnh8 (potassium voltage-gated channel, subfamily H (eag-related), member 8): Kcnh8<em1(IMPC)Mbp>/Kcnh8<em1(IMPC)Mbp>
- Kcnn4 (potassium intermediate/small conductance calcium-activated channel, subfamily N, member 4): Kcnn4<em1(IMPC)Ccpcz>/Kcnn4<em1(IMPC)Ccpcz>
- Kif13a (kinesin family member 13A): Kif13a<em1(IMPC)Mbp>/Kif13a<em1(IMPC)Mbp>
- Kif6 (kinesin family member 6): Kif6<em1(IMPC)Ccpcz>/Kif6<em1(IMPC)Ccpcz>
- Krt72 (keratin 72): Krt72<em1(IMPC)Ccpcz>/Krt72<em1(IMPC)Ccpcz>
- Krtap8-1 (keratin associated protein 8-1): Krtap8-1<em1(IMPC)Ccpcz>/Krtap8-1<em1(IMPC)Ccpcz>
- Lingo2 (leucine rich repeat and Ig domain containing 2): Lingo2<em1(IMPC)Kmpc>/Lingo2<em1(IMPC)Kmpc>
- Lmod3 (leiomodin 3 (fetal)): Lmod3<em1(IMPC)Mbp>/Lmod3<+>
- Lpin2 (lipin 2): Lpin2<tm1b(KOMP)Wtsi>/Lpin2<tm1b(KOMP)Wtsi>
- Lypd6 (LY6/PLAUR domain containing 6): Lypd6<tm1b(KOMP)Wtsi>/Lypd6<+>
- Med1 (mediator complex subunit 1): Med1<tm3b(EUCOMM)Wtsi>/Med1<+>
- Mfng (MFNG O-fucosylpeptide 3-beta-N-acetylglucosaminyltransferase): Mfng<em1(IMPC)Ccpcz>/Mfng<em1(IMPC)Ccpcz>
- Mipep (mitochondrial intermediate peptidase): Mipep<em1(IMPC)Mbp>/Mipep<+>
- Mvk (mevalonate kinase): Mvk<em1(IMPC)Tcp>/Mvk<+>
- Naa10 (N(alpha)-acetyltransferase 10, NatA catalytic subunit): Naa10<em1(IMPC)Mbp>/Naa10<em1(IMPC)Mbp>
- Naa38 (N(alpha)-acetyltransferase 38, NatC auxiliary subunit): Naa38<em1(IMPC)Ccpcz>/Naa38<+>
- Nacc1 (nucleus accumbens associated 1, BEN and BTB (POZ) domain containing): Nacc1<em1(IMPC)Hmgu>/Nacc1<em1(IMPC)Hmgu>
- Nfam1 (Nfat activating molecule with ITAM motif 1): Nfam1<em1(IMPC)Ccpcz>/Nfam1<em1(IMPC)Ccpcz>
- Ngdn (neuroguidin, EIF4E binding protein): Ngdn<tm1b(EUCOMM)Wtsi>/Ngdn<+>
- Nphp1 (nephronophthisis 1 (juvenile) homolog (human)): Nphp1<tm1.1(KOMP)Vlcg>/Nphp1<tm1.1(KOMP)Vlcg>
- Nsmce1 (NSE1 homolog, SMC5-SMC6 complex component): Nsmce1<em1(IMPC)Wtsi>/Nsmce1<+>
- Otol1 (otolin 1): Otol1<em1(IMPC)Mbp>/Otol1<em1(IMPC)Mbp>
- Panx2 (pannexin 2): Panx2<tm1b(KOMP)Wtsi>/Panx2<tm1b(KOMP)Wtsi>
- Pde11a (phosphodiesterase 11A): Pde11a<em1(IMPC)Mbp>/Pde11a<em1(IMPC)Mbp>
- Plcb4 (phospholipase C, beta 4): Plcb4<tm1b(EUCOMM)Wtsi>/Plcb4<tm1b(EUCOMM)Wtsi>
- Prss21 (serine protease 21): Prss21<em1(IMPC)Ccpcz>/Prss21<+>
- Prss35 (serine protease 35): Prss35<em1(IMPC)Ccpcz>/Prss35<em1(IMPC)Ccpcz>
- Prss47 (serine protease 47): Prss47<em1(IMPC)Ccpcz>/Prss47<em1(IMPC)Ccpcz>
- Prss57 (serine protease 57): Prss57<em1(IMPC)Ccpcz>/Prss57<em1(IMPC)Ccpcz>
- Ptp4a3 (protein tyrosine phosphatase 4a3): Ptp4a3<em1(IMPC)Mbp>/Ptp4a3<em1(IMPC)Mbp>
- Ptpn14 (protein tyrosine phosphatase, non-receptor type 14): Ptpn14<tm1.1(KOMP)Vlcg>/Ptpn14<tm1.1(KOMP)Vlcg>
- Rab32 (RAB32, member RAS oncogene family): Rab32<tm1b(KOMP)Wtsi>/Rab32<tm1b(KOMP)Wtsi>
- Rab39b (RAB39B, member RAS oncogene family): Rab39b<em1(IMPC)Tcp>/Rab39b<em1(IMPC)Tcp>
- Rgl1 (ral guanine nucleotide dissociation stimulator,-like 1): Rgl1<em1(IMPC)Mbp>/Rgl1<+>
- Robo2 (roundabout guidance receptor 2): Robo2<em1(IMPC)Mbp>/Robo2<+>
- Ror1 (receptor tyrosine kinase-like orphan receptor 1): Ror1<em1(IMPC)Ccpcz>/Ror1<+>
- Rp9 (retinitis pigmentosa 9 (human)): Rp9<tm1b(EUCOMM)Wtsi>/Rp9<tm1b(EUCOMM)Wtsi>
- Rras2 (RAS oncogene related 2): Rras2<em1(IMPC)Ccpcz>/Rras2<em1(IMPC)Ccpcz>
- Setd3 (SET domain containing 3): Setd3<tm1.1(NCOM)Mfgc>/Setd3<tm1.1(NCOM)Mfgc>
- Slc2a5 (solute carrier family 2 (facilitated glucose transporter), member 5): Slc2a5<tm1b(EUCOMM)Wtsi>/Slc2a5<tm1b(EUCOMM)Wtsi>
- Slc51b (solute carrier family 51, beta subunit): Slc51b<em1(IMPC)Mbp>/Slc51b<em1(IMPC)Mbp>
- Slit2 (slit guidance ligand 2): Slit2<em1(IMPC)Mbp>/Slit2<+>
- Sparcl1 (SPARC-like 1): Sparcl1<em1(IMPC)Mbp>/Sparcl1<em1(IMPC)Mbp>
- Sybu (syntabulin (syntaxin-interacting)): Sybu<em1(IMPC)Mbp>/Sybu<em1(IMPC)Mbp>
- Tmem160 (transmembrane protein 160): Tmem160<em1(IMPC)Tcp>/Tmem160<em1(IMPC)Tcp>
- Trappc2 (trafficking protein particle complex 2): Trappc2<tm1.1(KOMP)Vlcg>/Trappc2<tm1.1(KOMP)Vlcg>
- Zbed3 (zinc finger, BED type containing 3): Zbed3<em1(IMPC)Mbp>/Zbed3<em1(IMPC)Mbp>
- Zc2hc1c (zinc finger, C2HC-type containing 1C): Zc2hc1c<em1(IMPC)Ccpcz>/Zc2hc1c<em1(IMPC)Ccpcz>
- Zfp804a (zinc finger protein 804A): Zfp804a<em1(IMPC)Tcp>/Zfp804a<em1(IMPC)Tcp>

Identifier: MP:0009709
Synonyms: hydrouteri; hydrouterus
Parent terms: is a abnormal uterus morphology
